# proteasome regulatory particle assembly

Organism: Sus scrofa
Source: Gene Ontology annotations
Aspect: biological process
Evidence codes: IBA biological aspect of ancestor; IEA electronic annotation

The aggregation, arrangement and bonding together of a mature, active proteasome regulatory particle complex.

Genes annotated directly (3):
- PSMD10 (proteasome 26S subunit, non-ATPase 10): involved in, IEA
- PSMD5 (proteasome 26S subunit, non-ATPase 5): involved in, IEA
- PSMD9 (proteasome 26S subunit, non-ATPase 9): involved in, IEA; IBA

Identifier: GO:0070682
Synonyms: proteasome regulatory complex assembly
Parent terms: is a proteasome assembly
